Organism: Homo sapiens
Source: Harmonizome dataset CCLE Cell Line Gene Mutation Profiles
Set type: cell line
Association: gene-cell line associations by mutation of gene in cell line
Measurement: gene mutation by hybrid capture sequencing

Genes (76):
ACACA ACVR1 ADAM28 ADGRG4 AKAP12 AKAP9 ALPK2 BMP4 BRD2 BTG1 CACNB2 CEP43 CHD1 CLTCL1 CSMD3 DACH1 DBN1 DEK DICER1 DLC1 EPHA6 ETV1 FANCD2 FGFR3 FSCB
GRIA3 GUCY2C GUCY2D HSP90B1 ID1 IL6ST ILK IRAK3 ITPR2 KLK7 LRP2 MAML2 MAML3 MAP3K1 MAP3K14 MAP3K4 MCM3AP-AS1 MECOM MLLT6 MN1 NCAM1 NCOA3 NFKBIA NPR1 NR1H2
NUP214 PCDH15 PDE4DIP PLCG2 PPP3R1 PRKCD PRKDC PTK7 PTPRC RBL1 RBPJ RET RPS6KA5 RPS6KL1 SLC6A8 STK24 STK31 TMEM123 TMPO TP63 TRIB1 TRIM33 TRIM36 TRPS1 TTN
VEGFC

Gene list: HS611T
disease: lymphoma; Hodgkins disease (Cell Line Ontology, CLO_0004025)
